Organism: Caenorhabditis elegans
Source: Alliance of Genome Resources disease annotations
Evidence codes: IEA electronic annotation

Associated genes (1):
- dif-1 (Protein dif-1): implicated via orthology, IEA based on SLC25A20 (Hsa)

Disease: carnitine-acylcarnitine translocase deficiency
A lipid metabolism disorder characterized by impaired long-chain fatty acid ozidation resulting in fasting-induced hypoketotic hypoglycemia, hyperammonemia, elevated creatine kinase and transaminases, dicarboxylic aciduria, very low free carnitine and abnormal acylcarnitine profile with marked elevation of the long-chain acylcarnitines that has material basis in homozygous or compound heterozygous mutation in the SLC25A20 gene on chromosome 3p21.31.
Identifier: DOID:0111585
Synonyms: CACTD; CACT Deficiency; Carnitine-Acylcarnitine Carrier Deficiency; SLC25A20-RELATED CONDITION
Parent terms: is a autosomal recessive disease; is a lipid metabolism disorder
